Organism: Homo sapiens
Source: Probes & Drugs

Targets (20):
- ADRA1A (adrenoceptor alpha 1A): biochemical pActivity 6.74; cellular pActivity 6.52
- ADRA2A (adrenoceptor alpha 2A): biochemical pActivity 6.0
- CHRM2 (cholinergic receptor muscarinic 2): biochemical pActivity 4.91
- CHRM4 (cholinergic receptor muscarinic 4): biochemical pActivity 5.36
- DRD1 (dopamine receptor D1): biochemical pActivity 6.48
- DRD2 (dopamine receptor D2): antagonist; biochemical pActivity 7.06
- DRD3 (dopamine receptor D3): biochemical pActivity 6.52
- DRD4 (dopamine receptor D4): biochemical pActivity 6.39
- HRH1 (histamine receptor H1): biochemical pActivity 6.24
- HRH3 (histamine receptor H3): biochemical pActivity 4.9
- HTR1A (5-hydroxytryptamine receptor 1A): biochemical pActivity 5.57
- HTR1D (5-hydroxytryptamine receptor 1D): biochemical pActivity 5.47
- HTR2A (5-hydroxytryptamine receptor 2A): biochemical pActivity 6.82
- HTR2C (5-hydroxytryptamine receptor 2C): biochemical pActivity 5.68
- HTR6 (5-hydroxytryptamine receptor 6): biochemical pActivity 5.9
- HTR7 (5-hydroxytryptamine receptor 7): biochemical pActivity 6.24
- KCNH2 (potassium voltage-gated channel subfamily H member 2): biochemical pActivity 5.31
- KMT2A (lysine methyltransferase 2A): biochemical pActivity 4.35
- MEN1 (menin 1): biochemical pActivity 4.35
- OPRM1 (opioid receptor mu 1): biochemical pActivity 4.96

Compound: MELPERONE
